Relations of Homo sapiens IGFL3 in MSigDB transcription factor motif sets, through Pathway Commons

IGFL3 has its expression controlled by LEF1; POU2F1.